# delta7-sterol 5(6)-desaturase activity

Organism: Schizosaccharomyces pombe
Source: Gene Ontology annotations
Aspect: molecular function
Evidence codes: IBA biological aspect of ancestor; IEA electronic annotation

Catalysis of the reaction: a Delta(7)-sterol + 2 Fe(II)-[cytochrome b5] + O2 + 2 H+ = a Delta(5),Delta(7)-sterol + 2 Fe(III)-[cytochrome b5] + 2 H2O.

Genes annotated directly (2):
- erg32 (C-5 sterol desaturase Erg32): enables, IEA; IBA
- erg31 (C-5 sterol desaturase Erg31): enables, IEA; IBA

Identifier: GO:0050046
Synonyms: lathosterol oxidase activity
Parent terms: is a sterol desaturase activity
